FOSL1 (FOS like 1, AP-1 transcription factor subunit)
Homo sapiens, DoRothEA

Confidence scale: A (highest, curated) to E (lowest, predicted from motifs or co-expression)

Confidence A, negative mode of regulation (1):
ITGB3

Confidence A, positive mode of regulation (10):
- PLAUR (plasminogen activator, urokinase receptor)
- MMP1 (matrix metallopeptidase 1)
- IL6 (interleukin 6)
- GCLC (glutamate-cysteine ligase catalytic subunit)
- CLU (clusterin)
- CDKN2A (cyclin dependent kinase inhibitor 2A)
- MMP9 (matrix metallopeptidase 9)
- IVL (involucrin)
- ELN (elastin)
- NQO1 (NAD(P)H quinone dehydrogenase 1)
